Gene set: Congenital bile acid synthesis defect
Species: Homo sapiens
Database: Enrichr library Jensen DISEASES
Set type: genes associated with a disease
Resource: http://diseases.jensenlab.org/

Genes (14):
- CEBPZ (CCAAT enhancer binding protein zeta)
- CYP8B1 (cytochrome P450 family 8 subfamily B member 1)
- FBXO3 (F-box protein 3)
- PCLAF (PCNA clamp associated factor)
- SIX4 (SIX homeobox 4)
- PVR (PVR cell adhesion molecule)
- TMEM102 (transmembrane protein 102)
- ABCB6 (ATP binding cassette subfamily B member 6 (LAN blood group))
- CYP7B1 (cytochrome P450 family 7 subfamily B member 1)
- CA2 (carbonic anhydrase 2)
- HSD3B7 (hydroxy-delta-5-steroid dehydrogenase, 3 beta- and steroid delta-isomerase 7)
- HSCB (HscB mitochondrial iron-sulfur cluster cochaperone)
- KERA (keratocan)
- CTNNBL1 (catenin beta like 1)
